Gene list: lateral part of r6B
Species: Mus musculus (genes given as human orthologs)
Database: Harmonizome dataset Allen Brain Atlas Adult Mouse Brain Tissue Gene Expression Profiles
Set type: tissue
Association: gene-tissue associations by differential expression of gene across tissues
Measurement: gene expression by in situ hybridization

High expression (824):
UBQLN1, SMCO1, STK32A, ASB14, ITGA6, NRAP, IDE, PCYT1B, FASTKD1, MRPL4, TFR2, HCAR1, ATP5PO, GORASP2, ZNF319, SLC25A12, MRPS15, TRDN, CTSB, GPR82, LIMS1, ATR, JUN, CLCN6, ZDHHC19,
NCOA7, AMER1, TAPT1, ADGRG7, MSANTD3, PSMC1, EIF4E2, LSM3, NRG4, ASIC5, IRAK3, SEPTIN4, PWWP3B, RPTN, SLCO2B1, STK38L, RNF157, PSMA5, ASPNAT, SGCB, AKAP12, BLTP3A, SERINC3, DIO1, RAB13,
EDN3, UBE2N, PRUNE2, PAPPA, SIAH3, APLP1, MGAT4B, TTC9C, GSTM3, CUEDC2, NCKIPSD, CENPQ, SLURP1, KLHDC7A, IL4, SRMS, LDAH, CPTP, COG6, S100A10, SPR, SBNO2, MFN2, ESD, LATS1,
TMEM43, CASP14, ELOC, FABP6, SART3, CCDC182, DNAJC21, RANBP1, CCDC92, KLHL26, CUL3, FGF20, LIMK2, RBM6, ANAPC2, CHRM2, RELB, ARHGEF1, CMAS, SIAE, STUB1, GEM, KBTBD11, SNRNP48, TDRP,
IMPA1, FOXA3, GTF3C6, ZNF618, DCAF8, MRFAP1, CHODL, ALLC, HDLBP, IL33, FCHO2, MRPL54, SLC15A5, DFFA, PHOX2A, TICRR, FASTKD3, NDUFAF7, MBTPS2, SOX21, ZNF654, FBXO44, PHB1, DRG1, PGCKA1,
ADCYAP1R1, SH2D3C, FSIP2, MARCHF1, PLAAT5, NDUFV1, COL4A2, PYROXD1, FBXO31, GTF3C5, NT5C3A, SLC20A1, TNFRSF21, SMPX, MUL1, STRIP1, ACTG2, XIRP1, SUSD2, RPL28, VARS1, HAUS2, STAP1, COXFA4, HLA-A,
CYP7A1, CADPS, TTBK1, PGAM1, SAP30L, RYK, AGAP1, ATP1A2, MYBL2, MFAP3L, EXOG, LCORL, PRRG1, LRSAM1, CCS, PANX1, KCNJ14, SNN, GOLIM4, MRPS18B, KGD4, TIRAP, CTIF, KRT222, AQP11,
RPP14, KNOP1, OR8D4, TUBA3E, MED18, TAP1, CA2, PLA2G4A, DYNC1LI2, LAMTOR1, PACRG, HMOX2, ABCB9, DNAJB14, TCHP, HDAC11, IRF9, EIF3K, AHNAK2, ERVFRD-1, MCAM, SKP2, GAS2L1, ANO10, SNX8,
PARD6G, OR13G1, MAPRE3, NMRK1, GLRX3, CRBN, STX8, PAQR7, EPS15, NCS1, CLDN10, CCDC184, CBX8, RPP30, BIN1, GABARAP, AK3, PELI3, MRPS7, CCDC186, NDC80, UCP3, COQ5, TTBK2, IRGM,
PRAF2, PGAP4, PDHB, LAYN, PCNX3, MTFR1L, MECOM, FBRS, TATDN1, NRBP1, RDX, PIP4P1, COL14A1, TPGS2, MOG, NACA, SARM1, SMG8, AGMO, PARP16, PIP5KL1, EIF3J, ADPRH, PCYT1A, KCTD5,
CAVIN4, RND3, APOBR, DQX1, BORCS8, BBS2, RSAD1, ANKRD13D, AKR1C3, SEC23A, ANXA4, CAPZA3, ETNK1, CYP1B1, FAM162A, ENSA, TFB1M, EEF1E1, ZMPSTE24, CCDC51, PSAPL1, TBC1D2B, TNNT2, RPL17, PPCS,
RNF13, APBB1, CD151, MLEC, ZNF189, TMA16, DDIT4, GADD45GIP1, SEZ6L2, CREB3L3, TRIM16, LYPLA1, RSPO2, UBE2Q2, EHD3, SMIM12, MLANA, LSM2, EGFL7, ESPL1, FGF9, DDX27, FOXR1, TRMU, BCL2L14,
YTHDF1, YJU2B, TRIM31, IWS1, KLF7, ADGRE1, SNX17, TRIM42, MID1, PDCD11, ENDOD1, KPLCE, MMACHC, APOO, ATP6AP1, TNNI3K, DDB2, SNX27, TBC1D15, PSMC2, RORC, NOBOX, THRSP, GPHB5, ETHE1,
GSDME, LGALS1, PRELID3B, TTK, SHKBP1, CCT4, DRC2, POLR3E, ACADL, SCAPER, ARL5A, NIPSNAP2, C19orf47, RSU1, IQSEC1, ZNF296, ATOX1, ATG9A, NSDHL, RNF6, TSEN34, ZNF559-ZNF177, EID3, PRPF18, CDC50B,
TIGD4, TRAF3, AOX1, ADAM23, FDPS, WDR72, KCNQ2, FKBP3, REEP1, CPAP, CUL5, CYB5R1, ANKLE1, S100A14, AP1G1, ZNF2, MIER2, METAP1, SLC18A3, MAP6, PGRMC2, ARL6IP6, MSGN1, STX12, PLSCR4,
ACSL6, QKI, BEND3, ZNF358, ARHGAP35, LOC100505478, USP21, SLC7A14, WDR76, PELI2, TGFBR3, SLC38A12, OCM, CHPT1, TFAM, BMP6, MCPH1, SEC11C, MAP7, TUFM, RBMS1, NUDT12, SUMO1, GINS4, SYNC,
UBE3C, PRND, CMTM5, ZNHIT1, SYT15, DIS3L, POU2AF1, ATG7, PPHLN1, GPC2, RNF135, MYDGF, ABLIM2, COPB2, IARS2, ZBTB24, ALKBH2, NLRP12, NR2C2AP, ITPR3, YARS1, CCDC34, COA4, KCNA10, DNAJA2,
CAPN3, GLRA4, TPRG1L, AGAP3, DHX34, GPR84, ADAM19, WDR91, ACAD8, CCDC97, PUM3, CERS3, RAP2C, CFAP97, BRS3, HSPH1, MTHFD2, GRINA, COG7, UGGT1, WNT10B, NCR1, DOCK11, HSPB1, PGS1,
CELA1, CCDC22, SNRPD3, NAPEPLD, CAPN2, ELMOD1, F2RL3, BCS1L, PID1, FARS2, CMC2, MYLK4, EAF2, MAPK9, CD164L2, MFSD6L, FSHB, ATP5F1D, ACLY, AMDHD2, MSN, CHCHD2, IDH3G, ALKBH4, CIDEB,
MMP3, COPS7A, ZC3H11D, FSD1, NOL6, PITHD1, LRRC14, DNAI7, GOLT1B, SLC22A8, MYBPHL, NXNL2, COL9A1, TARS2, SLC1A7, HSPD1, NIT1, ABCA7, CCM2, DDI2, MEGF8, CCNO, PSMC6, GUCY1A2, LNPEP,
DDX24, UGCG, AVPI1, AOC2, PTCD2, FRMD4B, PPM1J, KLHDC9, NFE2L1, FAM216B, SUCLA2, C8orf33, TEX46, RIC3, SIRT2, IDNK, C8orf74, TMEM125, TREX1, WDR70, SLC16A12, DOCK8, KRT28, ATP5MJ, PLAC8,
ELAVL1, PACSIN2, STOML2, RBM38, RTN3, ITGA2, UNC119, NCAPD2, ZBTB18, CISD3, C2orf76, SAE1, ABCA13, ENAH, UQCR11, ELOF1, NSG1, HMX3, TMEM143, DTNBP1, CIBAR1, CYBC1, FCGBP, SPTLC3, TC2N,
SMURF1, PHLDA1, GBGT1, EDN2, ZBTB49, DAD1, RPL23, USP54, ATP5PB, SLAMF7, ZCWPW1, TONSL, HMOX1, LETM2, CPEB1, ZYX, ACBD3, PIK3R3, SLC6A9, KIAA2013, ASB13, THTPA, PRELID3A, BCL2L1, KLK6,
PDGFB, ZFAND2A, GRAP2, GALC, METTL21A, FRMPD1, GPHA2, NAGLU, PLCE1, NXPE3, RTRAF, DYNC1H1, PAIP2B, COPE, PLEKHS1, INPP5F, OGFOD3, ANO6, NOX3, CAT, HDAC10, OR4K1, EXOSC3, KRCC1, ZNF518A,
RHOT1, TMEM39A, PRMT2IP, MKNK2, CAV1, RNF145, PIGZ, ERICH3, ZFP91, FLOT2, PNPT1, ISOC1, TAPBP, UFC1, PCBD2, BFSP2, PTPN22, DEGS1, PBRM1, NINJ1, LRRC73, CLASP1, PPP1R13B, UBL3, TAF1D,
UBR7, HAL, MARCHF5, GML, FZD9, TOPBP1, PAK2, RAPGEF6, LYPD4, SLC16A6, TRPM7, LMOD2, NSMAF, TARM1, GHRH, RWDD2B, ZC2HC1A, ANKAR, TOMM22, PTOV1, TRIM24, CAB39, FN3K, EDA2R, FKBP14,
CSGALNACT2, ZNF263, CAST, HCN2, CYTH2, TAS2R38, TRAPPC3, CD55, C6orf136, CHP1, FA2H, WDR18, MOCS2, TK1, ZNF623, HSPB8, STAMBPL1, ENTPD3, RET, OLIG3, IZUMO1, MAG, YIF1B, GTF3A, SLC44A3,
RINL, ENKD1, REL, GPR137, SHQ1, MINAR1, FANCA, OXA1L, PHF2, WDR89, EHHADH, SNAPIN, PPP2R1A, MMP19, RPL13A, PPA1, MOSPD1, SRPRA, GAB1, KAT5, WNT8B, EPPK1, CMTM3, LRAT, PDC,
MICALL2, CCDC38, MYC, NDUFV2, TSPAN17, ELP3, SHROOM1, TSSK3, RPL3L, FANCC, MOK, BICD2, GLE1, CYP2U1, RABGAP1, PTP4A1, PACS2, TMEM50A, PPP2R3C, RTN4IP1, TLR6, RPS13, CST9L, MBP, CCDC102A,
FMO3, MRPS2, UBE4B, EMC9, GHSR, RPS6KA6, GSTP1, SYPL1, PIGF, OAS1, HUNK, SLC9A8, DRAM2, RAP1GAP, RAB2B, SEC31A, TYW3, CCSER2, PMP22, CCDC8, UBXN1, DBNL, SNX19, DNAJC5B, RPL12,
TMX3, GSDMD, SNURF, TSC22D4, TUBG2, TULP1, SKAP1, NDUFAB1, SFRP1, TPD52L3, RFK, PRAP1, HAX1, DPP6, SLC30A9, CCR1, TPT1, CLDN22, MT-ND3, DBP, ACYP2, OSBPL7, CCR4, ATL3, SLC5A7,
LAMTOR4, RND1, SIN3B, COL5A2, TMEM25, UQCRC1, RARRES1, ZFP3, HMX1, SCAMP3, CDC50A, UFSP2, SCRN3, C1orf74, SULT4A1, SPN, PRXL2B, ADAM9, ARHGAP15, ZFYVE19, MIEF1, LCN12, EFCAB11, DARS2, TBX15,
MAP4K5, FAM135B, STAB1, CRB2, SELENOO, RBMX2, ANKFN1, POM121L2, PABPC4, HSPB2, MRE11, MOB3C, DDX52, SRP68, TREX2, SERPING1, KPNA7, TRAF7, REC8, SLC25A39, RNF222, SPATA19, MARCHF10, RGS7

Low expression (672):
OR4K2, CATSPERG, PNPLA1, CNFN, EGFR, CHD1, EEF2KMT, MPP3, FRAT2, SYT10, PITX2, ANKRD60, CCND2, EXOC3L4, THBS4, NEMP2, NECAP2, KIF16B, STXBP2, ST14, UGT2B7, PCK1, RPL10, SFXN1, FRMPD2,
PLCG1, SLC60A1, CIMIP5, GTSF1, DDX5, C16orf96, CAMK2A, RS1, SRD5A2, MYO3A, GRTP1, PRKG1, SEMA4C, GRB7, UQCC4, BAHCC1, CCIN, VEGFA, ITLN1, ACO1, SVBP, GDPD4, TNC, PCDHGA7, GLIPR1L2,
CTNND1, FGF2, POLR2D, PIM1, SLC22A14, KLK12, MYO1H, ANPEP, CSTF3, DHTKD1, ZP1, ETFBKMT, PGPEP1, EOMES, CD300LB, SPATA25, MOV10, HSD17B6, ESM1, HSPA1L, IFNA4, SYT1, C11orf58, NXPH3, OR1B1,
S1PR3, SYNE2, MTARC2, EFNA2, DSC3, LIPN, KLHL3, SAP130, MYO1B, MARVELD1, TRPV4, CDH19, PCDHA6, ZNF428, PRRG3, EDNRA, DPYS, LPCAT3, GDPD2, CPB2, METAP2, HAS2, GDF6, RBM39, FHIP1B,
TVP23B, CPSF7, ZNF551, PER1, SOBP, QPCTL, SCRN1, ZIC1, ELK3, DIS3L2, TMEM91, PCIF1, H2AZ2, SSTR1, SYNPR, SEMA3F, THOC1, CD300LD, S100A8, POU5F2, CHN2, LHFPL2, CD200R1L, TRANK1, GSC2,
ALDOB, AQP7, SDR16C5, CDH15, EFHB, UBTF, MANSC1, BARHL2, SRGAP1, EIF4EBP1, ZNF316, ZFYVE27, FOXJ2, IL18R1, TTYH1, DKC1, DDAH1, UCP1, GRIK3, HOXA6, FER1L5, RFX4, SLC38A5, UQCC6, MNX1,
SNAI2, TOB1, SNX15, CXADR, OR1Q1, PTPRA, RHOBTB1, FABP4, CD38, C8G, SPHKAP, ZNF292, OR11L1, GASK1B, SOX8, CFAP410, RPP25L, AP3M2, LRATD2, NECTIN3, DUSP3, USP7, PITPNM2, CECR2, TCOF1,
SPAG5, ECHDC1, SLC37A1, PTPN7, ASRGL1, DUSP9, NINJ2, SYNE1, TMC8, NTSR2, EFNB1, HMG20A, GPR146, OPCML, SIK2, EMILIN1, ENOPH1, SLC39A4, RPH3AL, ACSS1, PBX2, CCDC59, METTL13, LONRF3, RAB43,
RASSF10, IL17B, UCN, HPDL, RHPN2, FKBP15, SLC17A9, PSD2, METTL2A, ARF1, SLC66A2, AKAP7, PDE5A, RPL21, IRF5, PLEC, PTH1R, ACIN1, SUCLG2, SLMAP, ZNF280B, SEPTIN5, SERPINA9, ARG2, FBXO4,
GLMN, FBXL14, CALB1, HACD2, HTR5A, TNRC6B, PCDHA7, HR, GATA2, DUSP18, CRX, CLIP2, TFCP2L1, GMIP, CENPB, SCN2A, FKBP10, GABRD, PRRC2C, EPS8L2, SASH1, ANO1, PCDHA4, MAP10, ACYP1,
CYBA, HLF, ARRB2, KCNK10, PIGN, RPS27L, HIC1, SYT16, POLE, OTUB2, TIFAB, ARHGEF26, SLC13A5, ARHGAP27, ZNF616, PSMD4, DLG1, KCNF1, NOC4L, PER2, C1orf185, CCNT1, ZMYM4, SEC61A1, TENT4B,
AP1S2, SERGEF, CIRSR, SLC36A2, AIDA, PARVB, EMX2, FOS, PRKCE, PKDREJ, ARNT, RUNX2, KRTAP13-2, CYP21A2, SRSF2, CRELD2, HMGN1, PPT1, PDXP, SDCCAG8, GJC1, INTS8, NPY, ST8SIA2, NUDT2,
SLC22A6, RGL1, PPAT, P2RX7, SLC7A11, IL4R, HACL2, GABRP, MERTK, PCDHGA8, SLC46A3, TUB, ZNF239, CNTN3, EIF2AK2, ATAD5, ARSB, CST5, NCKAP5, SWSAP1, PCDHGA1, RPN1, DLX4, USP10, BCLAF1,
CLEC4G, CDK19, MAP3K5, MYT1L, POU3F2, TBCE, ABHD12B, PCDHGB6, SCAI, TBCK, HOXA3, CAMK2B, CLDN19, CBR4, FAM20A, AJAP1, CHRNB2, PPM1M, PHC1, PRSS57, ETV5, CNOT3, LRRC32, RAP1B, SAPCD2,
LRRK2, ZFP57, HOXB8, MARCHF7, ITGA11, SPG21, ANKRD45, COL18A1, KANSL1, ZFP64, VSIR, NCF2, LOXL2, NFKB1, UGGT2, ZBTB34, BCAR3, GRIK1, ANKK1, CD300A, TJP1, OR8I2, SMC3, NR0B1, CDK1,
SCN5A, SPIB, NKTR, PPIC, CDH12, NEUROD6, ELFN2, MUC15, NECTIN1, PGLS, APH1B, TPRKB, LANCL1, MCUR1, ZNF569, SERPINB4, AGBL5, SPTBN1, FZD5, FXYD5, IL10RB, MYH3, MISP, SLC25A18, KRABD3,
ZNF664, SMNDC1, DLL4, UNC13B, UGT1A4, RTN4R, MAP3K2, SRPX, TCTN2, LRRC19, NFIX, IPO9, THRAP3, DUSP29, SMARCA1, CCR2, PAOX, DGAT2, ZKSCAN5, CCDC27, DKK1, CEP15, KCNU1, CPPED1, LAS1L,
HNRNPC, CUTC, DNAAF3, LGALSL, SLC15A1, SPINDOC, NCAPH, SCN3A, CD2AP, KRT79, PLAGL1, MLF2, MMD, FAM89A, CCNT2, SLC6A14, SAP18, RXRG, PDIA5, SLC25A38, SHMT2, NHERF4, ZNF12, ALOX15, DCPS,
CCNB3, OPHN1, HPS1, PCDHGA10, AK4, ALPL, CMIP, ARSI, ZMYM5, EBF1, PCDHA3, CPSF6, ABHD13, ASTL, CCT2, FOXH1, ATP4B, SLC2A10, PIBF1, TWIST2, NTM, LZIC, PCDHGA5, NCOR1, CTSG,
TMEM164, ZNF512B, ALOX12B, CBFA2T2, SBF2, FCSK, MTCL1, TMEM179B, PPT2, PLK2, CHIT1, KIF4A, EMP1, LMO4, VAMP8, LRWD1, OR5AR1, GATC, SNAPC3, SLC17A8, CYB5B, USHBP1, ETV2, PHIP, RXFP3,
ZFYVE21, ZER1, C11orf68, RGS12, OTUD6A, ZMIZ2, TIAM2, TMEM138, PDLIM4, USF1, HNRNPH3, PCP4, KCTD17, FZD3, KCNJ4, FNDC9, SCHIP1, MTG2, SENP3, ZBTB17, SLC47A1, CASQ1, ITIH4, PPP3CB, IL38,
TCF4, CASD1, CLPSL2, CDK12, SLC39A11, SEPHS2, ANKRD17, SLC27A1, H2AC15, SLC39A8, SUSD6, ZNF606, CHRDL1, DOCK2, WDR33, TRAM1L1, ESPNL, RSPH4A, PTHLH, DNAH5, CHST11, AQP2, KCNIP3, PRPF6, LRP6,
LYZL1, FBXL3, DAPK1, CTNNB1, NHLRC3, CELF2, CYP2C9, EPB41L4B, OPN3, PAX3, CXCL12, JMJD1C, GPI, CD44, RAB17, EPOR, MAFF, GANAB, PLEKHG6, NPY1R, IER3IP1, PNLIPRP2, FBXO48, EXD2, PRDM1,
OPRD1, TSPAN14, HSD11B1, PPAN, DLG3, EFCAB5, BHLHE40, LRRN2, SHISA7, MRI1, HPRT1, COL4A3, TEX55, SSPN, ZMYND11, ZNF697, MYO7A, MGAT5B, NMD3, MESP1, HSF5, IKZF1, SETD2, NAT8B, ADAM12,
CIRBP, E2F5, CTDSP1, BST1, UBE2I, COBLL1, WDR13, RBM14, PPIA, SNX13, ZMYM6, ZNF593, DOK2, DMRTB1, PNLIP, POLD1, NARF, UGT2A1, SCYL3, SHTN1, SRSF11, MYCL, EIF4A1, PEX2, PRDM6,
PDZD11, CTDSP2, EYA1, CHRNA9, CTNNA2, BOP1, ARHGAP45, NWD1, PFKP, TMEM121B, SPAG9, SPAG16, MPV17L2, LTAP1, RNF114, SDK2, SAMD8, VGLL1, SLC71A2, ERO1B, PTGS1, PIK3R5, GPRC5C, DSCAML1, AQP3,
ACTRT3, CTSF, OPTC, GLDC, ARHGAP4, FIGLA, CISH, ZRANB1, ARGLU1, CYTIP, DHRS4, DNHD1, RNF24, HPCAL4, LINGO3, SRSF6, KMT5B, FGD1, MEIOC, ZSCAN26, SCUBE2, NCOA5
